Signature: Breast_Guo05_14genes_down_EGCG
Species: Homo sapiens
Database: GeneSigDB
Description: TABLE 2 Summary of genes in D3-1 cells whose expression is decreased by 24-h treatment with EGCG ^1 Tested by RT-PCR.
Tissue: Breast
Study organism: Human
Platform: Custom cDNA Array
Source paper: PMID 16317158, Table21

Genes (14):
- AHR (aryl hydrocarbon receptor)
- SREBF2 (sterol regulatory element binding transcription factor 2)
- ECT2 (epithelial cell transforming 2)
- HIF1A (hypoxia inducible factor 1 subunit alpha)
- THBS1 (thrombospondin 1)
- KPNA6 (karyopherin subunit alpha 6)
- MCL1 (MCL1 apoptosis regulator, BCL2 family member)
- HSPE1 (heat shock protein family E (Hsp10) member 1)
- CCN2 (cellular communication network factor 2)
- CSE1L (chromosome segregation 1 like)
- NAP1L4 (nucleosome assembly protein 1 like 4)
- TJP1 (tight junction protein 1)
- LHX1 (LIM homeobox 1)
- H1-0 (H1.0 linker histone)
